Relations of Homo sapiens TRIM14 in MSigDB transcription factor motif sets, through Pathway Commons

TRIM14 has its expression controlled by FOXO4; MEF2A; SP1; ZEB1.